Organism: Homo sapiens
Source: Harmonizome dataset DepMap CRISPR Gene Dependency
Set type: cell line
Association: gene-cell line associations by sensitivity of cell line to gene knockdown
Measurement: relative cell proliferation

Genes (1106):
CLN8, SERPING1, LRAT, TSSK1B, HS6ST3, ALDH1L1, ACOX3, POMT1, HAS3, CYB5R3, VASH2, LMNB2, STC1, RAB11FIP3, CBX2, RAB30, TNFSF11, KLHL25, DYNLT5, GRXCR1, ASCC2, GDF6, STPG2, PDE4B, NTN4,
NRTN, ETV1, FAM110B, CHRDL1, GJA8, ENG, FCMR, GIMAP5, CDH8, BLOC1S5, DHRS2, PIWIL2, PTTG1IP, MYL2, ANPEP, SMO, MMD2, HEXD, TMEM121B, PCDHGA1, LIME1, CNTLN, FBXO22, UBE2E1, RFX4,
TM6SF1, KBTBD3, RBP1, TAFA3, IDH2, DMWD, UBAP1L, STPG1, FRK, SNAP25, MANEAL, LOXL2, KRT80, HCFC2, CD3G, AIF1L, PINK1, P2RY13, IRF5, SCFD2, DRD3, HRH3, PRF1, C1orf87, PLAC8L1,
INO80E, WNT11, FAM89A, ZNF442, TNN, LHFPL2, AKT1S1, ZC3HAV1, OTP, DRC9, CLINT1, HYAL2, EBF3, MKKS, EBP, SLC13A3, MIP, OGFOD3, LRIT1, HSD17B8, DAO, PRSS35, JPT2, CCDC39, PRR15L,
FAHD1, ZNF584, RAB12, FA2H, MAP6, ABTB2, MKRN2, HERC1, FIGN, CALHM6, FBXO43, GTF2IRD1, ASCL1, NOX1, TBX4, GIPC3, TSSK4, GATA2, KANK3, ANKRD13D, PAPSS2, PDHA1, CPS1, RNASEH2B, SWT1,
PNOC, CORO2A, MYL4, FGD3, INPP4B, TNIP2, TMPRSS12, BCORL1, UGT8, LIN28B, HBZ, SOX11, ANKRD13A, PSMD10, PTH1R, TMEM204, PHF21A, ZSCAN23, ROBO1, NPBWR1, LRRC66, CHST9, DSE, PALMD, ITGA2B,
PRDM14, ANGPTL3, LIPM, SYT8, TSKU, LMO4, TTC13, KBTBD12, N4BP2L1, IGSF5, OGFRL1, TTLL7, IFNA7, DNAH2, SLC37A2, YIPF4, GSG1L, TOX2, C3orf62, NEO1, AGTR2, SLC25A30, ZNF354B, ECPAS, C1orf141,
PROSER2, ADGRL2, HHLA2, ECHDC2, KNDC1, ZNF683, STARD5, SLC14A2, LRP1B, NACC2, MLF2, HCAR1, ATP1B1, CBLN2, FEZF2, SYT1, STOML1, CXCL3, IQCH, ZNF174, NDNF, FPR2, FKBP4, DOK6, RFLNA,
MARF1, BEND3, POLL, CHD3, TOR4A, ICAM5, ATP13A4, SORCS1, JPH1, NTAN1, PRXL2A, RSRC1, AGPAT1, ABCG8, TRIM14, SLC17A6, AQP1, REEP2, WWC1, CTSD, C6orf62, ATP2B4, SGCE, KIF6, ACOT4,
IER3, ASL, IL12RB2, SCML2, AREL1, DHCR24, VSTM2B, FNBP1L, C1orf74, CCDC159, KLHL35, C1orf198, ATP2B2, GPR35, NPR2, SLC26A7, FSCN3, OGFOD2, ANGPTL6, TPD52, FOXK2, PRPS1L1, KIF15, LXN, CRYGA,
NT5C3A, RSRP1, GDAP1, SHTN1, CLSTN3, DPY19L4, TUT4, OR51T1, MAMDC4, C5orf47, REG3A, PLEKHA8, CLK1, NEU3, AQP10, NLRP11, ACOT11, CDCP1, RRP8, TRAPPC14, SPATA31G1, SLC39A14, OR51E1, DCLK1, ST8SIA1,
EIF4G3, HECTD3, SMPD1, GALNTL5, THAP3, SLC25A27, LRP3, PTF1A, DBT, CACNG8, CACNA2D4, GHITM, CCKBR, HAGHL, ZNF579, HAPLN4, CEP78, FLVCR2, PHKA2, TENM3, CHRNA10, CPVL, TP53AIP1, ZFP37, CIZ1,
NAALAD2, ANKRA2, PLD6, HSPB2, S100P, SHCBP1L, KXD1, OSBPL7, SETD7, CLTCL1, PLIN3, NOS1, KANSL1L, FMNL3, RELL2, SLC19A3, HABP4, LDLRAD1, GNA14, KRABD1, MYH10, KLF15, CFAP44, CLHC1, GRIK1,
OSCAR, PACSIN3, CX3CL1, ZDHHC7, HACD2, CYP26B1, RHOBTB3, CIMIP2A, NAGLU, SOWAHD, CD6, VKORC1L1, TMX1, DNAJC18, ZNF134, IFFO2, TMEM210, GPR26, FHOD1, NPC1L1, KCNK4, HDHD3, SQLE, HPS4, DCBLD1,
PAIP1, SLC44A3, SSH1, COL21A1, F3, MBNL2, SNX12, EHD1, NGF, KRTAP13-4, UPK2, SLC25A42, ISL2, SCAF8, IGF2BP1, MXD1, GAPDHS, DDIT4, HMX1, FHIP1A, SEPTIN5, ZNF540, VGF, QNG1, FOXN4,
GALNTL6, MAF1, TSPAN6, GSC, LGALS3, PHOX2A, MEGF8, CEBPD, CRELD1, FAR1, C21orf58, GNAT2, PATZ1, FAXDC2, EDC3, ATAD2B, KCNK3, CPNE3, SS18L1, DLG1, ABI3, PDE3A, AFF3, BRINP1, ERICH3,
KIF20B, ZNF449, P2RX7, MSLN, ANKRD44, CHRDL2, KLHL40, PGLS, ANO8, PPM1N, CHODL, IFIT2, MAP7D3, FBXO48, GJA10, DUSP13B, PARP14, IL23A, SLURP1, GFRA1, GABARAPL2, GPR146, SLC5A8, RGS7BP, LZTR1,
NDUFAF6, DIP2B, TK1, RAB19, THAP12, FUT9, AJUBA, KDM5C, NAA60, DPYSL2, TNFAIP2, GRN, ST6GAL2, BMPR1B, JMJD8, SFMBT1, THUMPD1, ALDH4A1, JPH4, UNKL, BATF2, OR5K4, ADPRS, BIN1, OSER1,
PPIP5K1, FLNB, KCNS2, DLG2, KCTD21, C8orf82, ART3, SLC30A7, SLC35G1, SMAD9, PCDHGC3, OXT, GTPBP3, SLC38A11, VIPR2, STPG4, SERPIND1, TEKTL1, GBP2, CEP135, HSD17B7, AKR7A3, TLNRD1, RASL11B, STAT5A,
SEMA6C, WWP1, TRIP4, TMED5, KLHL28, CPA5, FRMPD1, ARPIN, SMARCD2, BLM, ZNF512, SLITRK1, PRR27, ARHGAP8, BIVM, METRN, TTPAL, ZAR1, DGCR2, MGARP, CCDC92, DIS3L, CCDC117, SYP, EPB41L4A,
CTXN1, SLC25A33, H1-7, TM4SF5, IQCF5, BTD, NOTCH2, TMEM74B, TMEM259, PHOX2B, HDAC5, RUNDC1, GALC, CALB1, C5orf46, ADH1B, ARHGAP1, APBB1, HES5, ACVR2B, MYEOV, ADM2, PSMD5, TIGD7, ZC3H12A,
TKTL2, CELA2A, CARD18, NEUROG3, ZNF639, LRRTM1, ATXN7L1, CDK16, TENM4, PCSK9, MAMSTR, KHNYN, CERK, ASCL4, LTB4R, FAM167A, SLC25A17, LCT, PCDHGB4, ZDHHC2, MYT1, RP1, PLBD2, CRACD, COLEC12,
FOXF2, STRC, MAFG, RER1, CMTM3, ZNF280A, MFSD11, IGFBP7, SYT14, CARD11, CORO6, SNED1, PNPLA5, REXO2, H4C7, IMPG2, RASGRF1, KIF22, CBY2, OLAH, FXYD7, ZNF503, MTAP, EEA1, MRPL1,
ESRRB, SLC6A20, FOLH1, CDK10, ZNF831, USP24, MTX3, DMBX1, CEL, LIMK1, PEX5L, TUB, WNK3, CENPX, ISM1, TAC1, HOXC5, KLHL38, CXCR6, ZBED11, ISL1, PLXNA1, TBC1D16, HMCN1, ST6GALNAC3,
MZF1, SELENBP1, CUBN, GPLD1, CDK5R2, FBXO45, TM4SF4, CAPNS1, KIFC2, ZNRD2, FAAP24, RNASE13, MTMR11, ACAT2, CDKN1A, RPUSD3, CHPF2, WFDC10B, QRFPR, TMEM214, PCYT1B, AP1S3, AVP, SLC38A9, TRAPPC9,
TF, NEU4, YJEFN3, HERC2, H4C2, NRG2, CCER2, MTO1, TCF4, EVX2, TMEM129, RIN3, TNFRSF9, TMEM186, MAP7, BCL2, USP47, MDH2, DAPK1, C11orf86, PKIB, SH3GLB2, TRIM2, FYB1, FH,
KLRG2, DEPDC1, ARMCX2, MLH1, TGFBR3, LCE2D, CCDC83, PGRMC2, MTG1, MRAP, PHYHIP, PBX2, MDH1B, FDFT1, TNXB, ABRA, CLCA4, KCND1, ARL6IP5, PPARA, GXYLT2, HSD11B1, FHIP1B, SNAP29, NRSN1,
P2RY2, SLC10A3, CFAP184, SMG8, RSBN1L, TXN2, NTSR2, PCGF6, SLC2A10, STAT2, ARIH2, SCARB2, CAPN11, FZD2, MNT, TM6SF2, FAM9A, TTN, CAMK1D, OSBPL6, PRLH, APOBEC3B, TLX3, NRN1, PGAM4,
ERI1, TOPORS, ARF5, ACTRT1, ALPG, KLC4, MAGEA12, ASF1A, DIPK1A, ZFYVE9, WDTC1, CARD19, TRIM45, CYTH2, NRARP, TRMT61B, CBLN3, TCL1B, TMEM67, COX18, BICD1, NPB, SHFL, SCO2, GBP3,
RCOR2, UBE2Z, CARD14, TXNDC15, DHX57, MADD, PDZRN4, TMEM230, SLC2A13, LSS, RGS16, CLEC16A, HOXB7, ABHD11, KY, BMPER, NDUFS7, PRSS27, CDC42BPG, GDF1, PLPPR3, ANKS1B, STK38, PCDHB6, TAOK3,
C19orf81, PDHA2, TOP3B, TRIM27, DOCK6, CHTOP, DOCK4, RALGPS1, LYPD6, PON1, ACAP1, ARHGEF38, RHBDF1, THRSP, NECAB3, KIF26B, METTL21C, PRDM15, ASB2, ZNF236, SEMA6B, CD101, GBX1, KCNB2, LIM2,
NTSR1, FZD3, SOX14, C1orf115, ZMIZ1, ENTREP1, ZNF804A, STAC, HIGD1B, PYM1, SLCO2A1, ROBO2, FGF14, RAB2B, TBC1D2B, DPYS, CAMKK2, ADAM19, GTPBP2, GRID2, SYDE2, GIMAP1, NPPA, IRF3, KCNK12,
CRTAC1, CELA3B, PKP4, KDM6B, CA10, CA14, SPATC1L, RHBDF2, CD40, SLAMF9, HLX, FAM161B, DRC5, SPMIP6, SLC5A2, MPPE1, CTBP2, LEP, TMEM178A, RAG1, ZNF549, PRM2, EMSY, SDR42E1, OR10J1,
NCLN, USP14, BCAT1, LIPK, RYR1, ARL4D, DYNLT2B, GDAP2, ABHD16A, MPEG1, UCP2, CILK1, WSB2, MCTP1, CBX7, RAB4A, AGBL1, KRT12, CHMP1A, PLA2G12B, TREML1, STKLD1, OR7C2, TTLL2, AXDND1,
FADS6, TAT, RBM12B, ANXA4, TNFRSF11B, DCP1B, HSP90AB1, DGKB, OAS2, SCN2B, LAIR2, SH3BGR, PDHB, ARSK, CXCR4, AKIRIN1, SLC6A13, CALR, TRIR, PDE1C, SLX9, DPY19L3, SPMAP2, ZNF750, CLRN3,
ZNF551, PKP3, RGR, SH3TC1, CFAP46, ENTPD8, FOXS1, TAL1, ZIM2, EPC1, CNTRL, PMFBP1, CACNA1C, TIGD2, CFAP100, PRRT4, MYO5B, ACHE, PTGDR, STK26, EPS15, CCNF, MRPS30, SLC26A3, LPO,
TRAF1, HIC2, DPYD, RND2, HCN2, EPC2, ZNF782, ZNF148, SLC25A10, TMEFF2, HCRT, RGL4, UST, HLA-G, PCDHGC5, IGFL4, SRD5A3, USF2, DLK2, PCOLCE2, DARS2, NLGN4X, TLCD3A, HPGDS, PGGHG,
SPCS1, NOA1, LRBA, ERICH6, MTSS2, KIF21B, DNAJC5, AMBRA1, LCLAT1, WASHC5, CHST11, TRABD2B, ANTKMT, FUT1, RPS6KB2, OR4K13, AGK, WDR45, AREG, PSAT1, EMC10, CDIN1, LACTB2, TRUB2, FEM1B,
SLC7A8, FBP1, TMEM9B, TREX1, ULK2, TANK, RGS20, APC2, DPH6, CHKA, BTBD18, IGDCC4, ALK, HNRNPA1L2, WASHC3, MIER3, CLDN7, DKK3, GPR75, HPGD, ADAMTSL5, AFAP1L2, SIGLEC12, NR1I3, WDR83OS,
FRMD5, DMRTA2, FBXL6, RTL8B, LRRC4B, MACROD2, DSTN, NEK5, ADAMTSL1, CREB3L1, AVPR1B, ZAR1L, PLXNB3, CEP170, PEMT, PUM1, FAAP100, USP44, DLG3, CXorf65, HPS3, STUM, NUDT19, PLD1, MIIP,
RNF133, PSMA8, ZW10, NR4A2, KLHDC7A, CPT2, CTSG, KCNAB3, SOAT2, LBX2, SLC25A19, C10orf53, MYBPC2, C1orf56, NSDHL, RTCA, OSGIN1, TUFT1, ZBTB45, FGF9, MED25, LCA5L, CFAP276, AMACR, HSPH1,
ERBB4, R3HCC1, HRK, COG2, PLCD1, RHOF, HYDIN, ARHGEF33, COMMD6, ATF6, NDUFS3, GRIK5, IZUMO1, ZNF26, HIGD2A, KDM4E, GLIPR1, LANCL1, CCNY, GSTZ1, IRAK3, GATB, ZRANB3, HMX3, LAMB4,
GCSAML, DACH1, ZNF541, ECE1, NFATC2IP, GLYATL3, RMI2, MAP4K2, IRF6, COX14, VPS37C, LAMB3, RAB38, DHRS1, ZNF518B, DEFB127, CAPN13, EMX2, POU6F1, KCTD14, LRP2BP, TPK1, SLC35G3, USP4, IQCE,
IGFBP3, MYBPHL, GPR25, DENND4B, SELENOW, DHODH, APOBEC1, FAM114A1, ATP5MC1, TRIM13, PDZRN3, FRMD6, CMSS1, RNF5, SLC31A2, SHROOM4, ZNF609, ZRANB1, RORA, ARHGAP6, TP53INP2, SMARCD1, IRS2, LRRC37A2, KMT5B,
AOPEP, TMEM235, USF3, ILKAP, KLK5, PRR15

Gene list: NMB
neuromedin B.  (NCBI Entrez Gene Database, 4828)
Link: https://depmap.org/portal/cell_line/ACH-001367
